# kinetochore organization (GO:0051383)

Organism: Mus musculus
Source: miEAA, GO Annotations indirect mature

microRNAs (2):
mmu-miR-124-3p mmu-miR-9-5p
